# arabinose metabolic process

Organism: Arabidopsis thaliana
Source: Gene Ontology annotations
Aspect: biological process
Evidence codes: IDA direct assay; IMP mutant phenotype

The chemical reactions and pathways involving arabinose, arabino-pentose. L-Arabinose occurs both free, for example in the heartwood of many conifers, and in the combined state, as a constituent of plant hemicelluloses, bacterial polysaccharides etc. D-arabinose is a constituent of arabinonucleosides.

Genes annotated directly (2):
- ARA1 (arabinose kinase): acts upstream of or within, IMP PMID:16668327; IDA PMID:27145098
- AT3G42850 (Mevalonate/galactokinase family protein): acts upstream of or within, IDA PMID:27145098

Further genes annotated to more specific terms (5):
- RGP2 (reversibly glycosylated polypeptide 2)
- MUR4 (NAD(P)-binding Rossmann-fold superfamily protein)
- ASD1 (alpha-L-arabinofuranosidase 1)
- AT5G12960 (proline-tRNA ligase (DUF1680))
- ASD2 (alpha-L-arabinofuranosidase 2)

Identifier: GO:0019566
Synonyms: arabinose metabolism
Parent terms: is a pentose metabolic process
Child terms with annotated genes: arabinose biosynthetic process (2); L-arabinose metabolic process (3)
